# inorganic anion transport

Organism: Xenopus tropicalis
Source: Gene Ontology annotations
Aspect: biological process
Evidence codes: IEA electronic annotation; ISS sequence or structural similarity

The directed movement of inorganic anions into, out of or within a cell, or between cells, by means of some agent such as a transporter or pore. Inorganic anions are atoms or small molecules with a negative charge which do not contain carbon in covalent linkage.

Genes annotated directly (3):
- mfsd8 (major facilitator superfamily domain containing 8): acts upstream of or within, IEA
- slc25a30 (solute carrier family 25 member 30): acts upstream of or within, ISS
- XB5954440 (provisional ortholog of major facilitator superfamily domain containing 8): acts upstream of or within, IEA

Further genes annotated to more specific terms (94):
gabrb2, gabrp, slc13a4l, slc26a3.3, LOC101735178, best2, LOC100490720, LOC100486148, cd151, LOC116410948, slc26a3, gabrg3, gabrb3, clns1a, slc5a5, slc20a2, p2ry2, LOC100496398, gabrr1, slc61a1, LOC116412401, slc26a7, slc13a1, enpp1, slc25a3,
gabra2, slc12a4, slc26a5, abcg2, gabra5, slc26a6, cftr, clcn4, gabra1, slc12a1, glra2, clca1, best3, slc12a3l, XB22062446, gabrd, slc17a7, slc12a3, clcnka, gabrb1, LOC100489852, clca1.2, slc20a1, gabrr3, LOC105947015,
p2ry4, slc12a6, clca2, clcn6, ano1, clcn7, slc26a10, clca4, pacc1, slc26a2.2, clcnkb, slc5a8, slc26a4.3, xpr1, slc26a2, slc34a2, glrb, slc26a3.2, slc37a4, ano6, ano2, gabra6, ano10, gabrg2, slc26a11,
ankh, best4, clcn2, clcn3, clca1.3, glra1, slc12a2, best1, clcn5, slc37a2, slc26a4l, glra3, clcn1, LOC116406441, bsnd, slc34a3, gabra3, slc26a1, slc37a1

Identifier: GO:0015698
Parent terms: is a transport
Child terms with annotated genes: sulfite transmembrane transport (1); phosphate ion transport (12); chloride transport (76); molybdate ion transport (1); iodide transport (2); thiosulfate transport (1); inorganic diphosphate transport (1); nitrate import (1); sulfate transmembrane transport (17)
